fronto-nasal process ectoderm
Mus musculus, Alliance of Genome Resources curated wild-type expression

Identifier: EMAPA:16682
Parent terms: part of fronto-nasal process; part of nasal process ectoderm
Aspect: anatomical structure

Genes expressed here (20):
- Scube3 (signal peptide, CUB domain, EGF-like 3): (TS15, knock-in reporter) PMID:20957652
- Irf6 (interferon regulatory factor 6): (TS17, RNA in situ) PMID:33234718
- Esrp1 (epithelial splicing regulatory protein 1): (TS17, RNA in situ) PMID:33234718
- Gata3 (GATA binding protein 3): (TS18, RNA in situ) PMID:34272563
- Fgf8 (fibroblast growth factor 8): (TS15, RNA in situ) PMID:21070765; (TS15, RNA in situ) PMID:9159136
- Wnt9b (WNT family member 9B): (TS19, RNA in situ) PMID:24852367; (TS15, RNA in situ) PMID:24852367; 1 more
- Rbp1 (retinol binding protein 1, cellular): (TS16, immunohistochemistry) PMID:8392461
- Shh (sonic hedgehog signaling molecule): (TS17, RNA in situ) PMID:26661618
- Mir214 (microRNA 214): (TS15, RNA in situ) PMID:19818710
- Flrt2 (fibronectin leucine rich transmembrane protein 2): (TS15, RNA in situ) PMID:19635589
- Pitx2 (paired-like homeodomain transcription factor 2): (TS15, immunohistochemistry) PMID:12074552; (TS17, RNA in situ) PMID:9541211; 1 more
- Vax1 (ventral anterior homeobox 1): (TS15, RNA in situ) PMID:9636075
- Bmp4 (bone morphogenetic protein 4): (TS15, RNA in situ) PMID:20845426; (TS15, RNA in situ) PMID:9851982
- Eya2 (EYA transcriptional coactivator and phosphatase 2): (TS15, knock-in reporter) PMID:33715274
- Slk (STE20-like kinase): (TS19, RNA in situ) PMID:33013468
- Pbx3 (pre B cell leukemia homeobox 3): (TS17, RNA in situ) PMID:16434237
- Wnt5a (WNT family member 5A): (TS17, RNA in situ) PMID:2279700; (TS15, RNA in situ) PMID:2279700
- Esrp2 (epithelial splicing regulatory protein 2): (TS17, RNA in situ) PMID:33234718
- Htr2a (5-hydroxytryptamine (serotonin) receptor 2A): (TS19, immunohistochemistry) PMID:10978843
- Htr2b (5-hydroxytryptamine (serotonin) receptor 2B): (TS19, immunohistochemistry) PMID:10978843
